positive regulation of 3'-UTR-mediated mRNA stabilization
Caenorhabditis elegans, Gene Ontology annotations

Any process that activates or increases the frequency, rate or extent of 3'-UTR-mediated mRNA stabilization.

Identifier: GO:1905870
Synonyms: positive regulation of 3'-untranslated region-mediated mRNA stabilization; up regulation of 3'-untranslated region-mediated mRNA stabilization; up regulation of 3'-UTR-mediated mRNA stabilization; up-regulation of 3'-untranslated region-mediated mRNA stabilization; up-regulation of 3'-UTR-mediated mRNA stabilization; upregulation of 3'-untranslated region-mediated mRNA stabilization
Parent terms: is a positive regulation of gene expression; is a regulation of 3'-UTR-mediated mRNA stabilization
Regulates: positively regulates 3'-UTR-mediated mRNA stabilization
Aspect: biological process
Evidence codes: IMP mutant phenotype

Genes annotated directly (1):
- mak-2 (MAP kinase-activated protein kinase mak-2): involved in, IMP PMID:19737525
